Transcription factor: ZNF232 (zinc finger protein 232)
Species: Homo sapiens
Database: ChEA3, Enrichr query co-occurrence library
Content: the 300 genes that most often appear with the factor in gene lists submitted for enrichment analysis

Co-occurring genes (297):
BHLHE40, POLR1B, EGR1, AURKB, LRIG1, HOOK2, CHEK2, NCOA3, PKN1, PLPPR3, BCL11A, CENPV, POLR1G, JUN, ADM, PFAS, MYC, PXDN, ZNF594, MSH2, SOX4, DDR2, DTL, HOOK1, ID2,
PMAIP1, MCM3, ITM2C, PDPK1, E2F5, GNPDA1, TWNK, ZSCAN16, PRIM1, SMIM29, DPYSL2, UNG, MRPS7, SLC7A5, SGK1, OSER1, FANCA, PHGDH, MELTF, MYB, TMEM97, BRCA1, DUSP5, ID3, ATF3,
MEIS1, DUSP6, LRP8, CELSR1, TFAP4, COLEC11, CDC7, MAFF, GDF15, RGS2, PGF, SOCS2, FOS, VEGFA, CCND1, SERPINB8, CDCA7, DDIT3, TFAP2A, CTDSP2, NR4A2, TGIF1, ID1, TEAD4, DDIT4,
ABCB1, SRSF7, RRS1, AURKA, NFE2L3, ZNF485, BUB1B, RAD51AP1, MRPS12, CKS2, FEM1C, KIF11, KLF4, FZD9, RRM2, SLC25A19, EZH2, CEBPG, ETS1, GATD3, HMGA1, NEURL1, CCN2, FHL2, IRS2,
ZWINT, MEIS2, FADS1, ZFP36L2, CDC25A, CDC6, CD83, PPIF, PSIP1, DLGAP5, CCNB1IP1, CXCL8, MAT2A, HMOX1, CTPS1, RTKN2, TRAF3, POPDC1, RAP1GAP2, RACGAP1, EXO1, STMN1, TRIB2, ZNF239, UBE2T,
CEP55, TCF7L2, LBR, LEF1, VSIG2, CADPS2, FOXP1, PODXL, XBP1P1, CCNB1, HHAT, CEBPB, MLF2, PRC1, DCTPP1, ATF4, PPRC1, ZNF195, LRRC8D, MCM7, E2F8, GTPBP4, RFC4, ZNF32, INSIG1,
DUSP4, TNFAIP3, SHMT2, FAM111B, PAX6, PCNA, GINS1, MEST, HOXA5, EGR3, MCM4, SEPHS1, MCM10, PRMT6, PSPH, HMGB2, XK, IRF1, ZNF680, TCF7L1, NFKBIA, CKB, LONP1, HSPA1A, MSH6,
ABLIM1, JUNB, DNMT3B, RNF4, GGCT, TSEN2, BLM, AGPAT5, PITRM1, GEMIN6, RBBP8, LGALSL, HNRNPU, EPRS1, PRSS23, NDC80, SMAD7, ASPM, BUB1, CCNA2, CUX1, PANK1, PLAAT3, GADD45B, TYMS,
ENO2, FKBP4, SINHCAF, CDK1, DSCC1, CYP1B1, POLR2D, IMPA2, NREP, FOSB, FGFR1, ARID5B, YEATS4, TOP2A, ZNF184, TMEM177, HLTF, ZNF691, DHRS3, CUX2, TMPO, POLE2, CDCA4, RMI1, LMNB1,
SLC25A21, MCM6, PBX1, CDKN3, NR2F2, ZFHX3, POLR3G, ZIC2, BCL6, ZNF423, DAPK1, PARP1, MAN1C1, TPM1, CSTB, PDE9A, FEN1, MYBL2, PASK, DPH5, LPAR1, MTHFD2, BMAL2, BCOR, PLD6,
PLK2, CENPF, DEPDC1, MELK, PDCD2L, NR3C2, MRM3, SOX9, DEPDC1B, SKP2, CXADR, CBS, ZBED8, THBS1, SMC4, STEAP1, NOP2, EIF4EBP1, CBX2, SOAT2, ROBO1, FANCE, CHAF1A, MAD2L1, AEN,
UPP1, SPDL1, RHOB, SALL2, RUNX1, CD200, ZNF202, ITGA6, EFNA1, RAD54L, CHEK1, PRDM1, VRK1, SATB1, HHEX, CCNE2, KDM2B, PPARG, FOXM1, TFDP1, ZFP3, GEMIN4
